Set: MRPL38
Species: Homo sapiens
Database: Enrichr library BioPlex 2017
Set type: proteins that physically interact with the named protein or belong to its complex
Resource: http://bioplex.hms.harvard.edu/

Genes (48):
CALHM4, RPL13, VSIG8, KPRP, CRYBG1, ARMC8, MRPL28, DSG4, ANGEL2, MRPL41, NCCRP1, PRMT6, RPS8, SPTB, ARF6, LPP, MRPL39, MRPL4, MRPL35, LRRC15, KDM3B, DUSP14, RANBP10, MRPL47, MAEA,
MTMR4, RNASE7, RPL6, HEPHL1, MRPL12, NEU2, MID1IP1, MRPS30, S100A3, MRPL42, LYG2, MRPL50, MRPL37, CCT6B, PADI3, MRPL10, NDUFAF5, MRPL18, FARS2, SERPINB3, CUEDC1, S100A7, SERPINB4
